Organism: Saccharomyces cerevisiae S288C
Source: Gene Ontology annotations
Aspect: biological process
Evidence codes: IEA electronic annotation

Genes annotated directly (1):
- GCN1 (Gcn1p): involved in, IEA

Further genes annotated to more specific terms (8):
- CDC33 (translation initiation factor eIF4E)
- DBP1 (putative DEAD-box ATP-dependent RNA helicase DBP1)
- DED1 (DEAD-box ATP-dependent RNA helicase DED1)
- GCN2 (serine/threonine-protein kinase GCN2)
- TIF1 (translation initiation factor eIF4A)
- TIF2 (translation initiation factor eIF4A)
- TIF4631 (translation initiation factor eIF4G)
- TIF4632 (translation initiation factor eIF4G)

GO term: regulation of cytoplasmic translational initiation
Any process that modulates the frequency, rate or extent of cytoplasmic translational initiation.
Identifier: GO:1904688
Parent terms: is a regulation of translational initiation; is a regulation of cytoplasmic translation
Regulates: regulates cytoplasmic translational initiation
Child terms with annotated genes: regulation of formation of translation preinitiation complex (7); regulation of cytoplasmic translational initiation in response to stress (2)
